Organism: Homo sapiens
Source: Rat Genome Database disease ontology annotations
Evidence codes: IAGP association of genotype and phenotype

Genes annotated directly (1):
- ACTL6B (actin like 6B): IAGP from ClinVar; IAGP from OMIM; IAGP from ClinVar PMID:23525042; 3 more

Disease: developmental and epileptic encephalopathy 76
A developmental and epileptic encephalopathy characterized by early-onset, usually refractory, seizures, severely delayed global development, hypotonia, peripheral spasticity, and abnormalities on brain imaging that has material basis in homozygous or compound heterozygous mutation in the ACTL6B gene on chromosome 7q22.1.
Identifier: DOID:0112212
Synonyms: ACTL6B-RELATED RECESSIVE EPILEPSY; DECAM; DEE76; developmental delay, epileptic encephalopathy, cerebral atrophy, and abnormal myelination; developmental delay, epileptic endephalopathy, cerebral atrophy, and abnormal myelination; early infantile epileptic encephalopathy 76
Parent terms: is a early infantile epileptic encephalopathy; is a autosomal recessive disease; is a developmental and epileptic encephalopathy
